Diffuse Large B-Cell Lymphoma
Homo sapiens, DisGeNET, all sources

UMLS: C0079744
Class: Neoplastic Process

Score 0.3 or more (56):
- EZH2 (enhancer of zeste 2 polycomb repressive complex 2 subunit)
- CD79B (CD79b molecule)
- MYD88 (MYD88 innate immune signal transduction adaptor)
- PIK3CD (phosphatidylinositol-4,5-bisphosphate 3-kinase catalytic subunit delta)
- CARD11 (caspase recruitment domain family member 11)
- CD79A (CD79a molecule)
- ALK (ALK receptor tyrosine kinase)
- BCL2 (BCL2 apoptosis regulator)
- PRDM1 (PR/SET domain 1)
- CDKN2A (cyclin dependent kinase inhibitor 2A)
- MYC (MYC proto-oncogene, bHLH transcription factor)
- ABCB1 (ATP binding cassette subfamily B member 1)
- PIK3CA (phosphatidylinositol-4,5-bisphosphate 3-kinase catalytic subunit alpha)
- PIK3CB (phosphatidylinositol-4,5-bisphosphate 3-kinase catalytic subunit beta)
- PIK3CG (phosphatidylinositol-4,5-bisphosphate 3-kinase catalytic subunit gamma)
- MALT1 (MALT1 paracaspase)
- CD274 (CD274 molecule)
- CREBBP (CREB binding lysine acetyltransferase)
- EP300 (EP300 lysine acetyltransferase)
- JAK2 (Janus kinase 2)
- FAS (Fas cell surface death receptor)
- B2M (beta-2-microglobulin)
- FOXO1 (forkhead box O1)
- GLI1 (GLI family zinc finger 1)
- KMT2D (lysine methyltransferase 2D)
- ABCG2 (ATP binding cassette subfamily G member 2 (JR blood group))
- CDK2 (cyclin dependent kinase 2)
- RPS6KB1 (ribosomal protein S6 kinase B1)
- STAT6 (signal transducer and activator of transcription 6)
- GNA13 (G protein subunit alpha 13)
- CDK1 (cyclin dependent kinase 1)
- IRF8 (interferon regulatory factor 8)
- NOTCH2 (notch receptor 2)
- SKP2 (S-phase kinase associated protein 2)
- IKZF1 (IKAROS family zinc finger 1)
- FBXO11 (F-box protein 11)
- CLTC (clathrin heavy chain)
- PDPK1 (3-phosphoinositide dependent protein kinase 1)
- NECTIN2 (nectin cell adhesion molecule 2)
- RANGAP1 (Ran GTPase activating protein 1)
- SGK1 (serum/glucocorticoid regulated kinase 1)
- SOD2 (superoxide dismutase 2)
- PRDM11 (PR/SET domain 11)
- CAT (catalase)
- SOD3 (superoxide dismutase 3)
- TP53 (tumor protein p53)
- TRAF5 (TNF receptor associated factor 5)
- BCAS2 (BCAS2 pre-mRNA processing factor)
- PRDX4 (peroxiredoxin 4)
- TXNIP (thioredoxin interacting protein)
- PRDX3 (peroxiredoxin 3)
- SEC31A (SEC31 homolog A, COPII component)
- SPEN (spen family transcriptional repressor)
- NOM1 (nucleolar protein with MIF4G domain 1)
- CCDC86 (coiled-coil domain containing 86)
- IMMP2L (inner mitochondrial membrane peptidase subunit 2)

Score 0.1 to 0.3 (47):
SMURF2 HLA-B CD86 AKT1 ATM CCND1 BCL6 BTK CD19 MS4A1 TNFRSF8 DDIT3 GBA1 IGH IL10 IRF4 LMO2 MCL1 MGMT MME NOS1 NOS2 NPR2 PVT1 STAT3
SYK TNF CXCR4 BCL10 KALRN CDC42BPB ABCB6 DLEU1 SMUG1 FOXP1 IGHV3-69-1 TNPO2 RTEL1 KRT20 AICDA NCOA5 ARAP3 MMEL1 PWWP3A MIR155 MIR21 MIR34A

Score below 0.1, mostly text-mined (940):
FCGR3A, IL6, PAX5, PRKAR1A, PTEN, LOC102723407, LOC102724971, H3P10, BIRC3, ARR3, CASR, CXADR, IL2, NFKB1, SPG7, PDLIM7, NR1I3, TRIM13, FOXP3, CXADRP1, CCND2, CD40, CDKN1B, GSTP1, MET,
PDCD1, PDE4B, PIM1, REL, SLC16A1, SOAT1, TCL1A, HDAC9, IGHV3OR16-7, MCTS1, PDCD1LG2, MEF2B, ALB, CDKN2B, CMA1, HTC2, IL4, MDM2, MTHFR, SDC1, TNFAIP3, CDR3, TCL1B, HDAC6, TBC1D9,
MCAT, DNER, CCND3, CD38, CD44, CTNNB1, DAPK1, VEGFA, WEE1, TP63, GCSAM, ZC3H12D, MIR17HG, BCL2A1, BCL3, CASP3, CD22, CDK4, CDK9, ERCC2, FHIT, MTOR, GSTM1, GSTT1, HSP90AA1,
IFNG, LAIR1, LIG4, LTA, SMAD1, NFKB2, PLK1, MAPK1, MAPK3, PTPN6, XBP1, SOCS1, S1PR2, CD163, KMT2B, TNFSF13B, TET2, IL21, BACH2, PARP9, MIR15A, PARP1, APC, RHOH, BCR,
CASP1, CCK, CD37, CD58, CDKN1C, CR2, CUX1, EPHB2, FCGR2A, FOXM1, HIF1A, HLA-C, HLA-DRB1, JAK1, KRAS, LGALS1, MKI67, MLH1, KMT2A, MTX1, MUC1, NCAM1, NEK2, NRAS, PDE4A,
POU2F2, PTPN1, PTPRC, CCL2, CCL5, CXCL12, SLC22A2, SOX11, SPIB, SPN, SPP1, TRBV20OR9-2, TXN, ARID1A, CES2, SART3, CIB1, MRPL28, SUB1, CHEK2, TPX2, SIRT1, NXT1, IL21R, ACKR3,
MTA3, KLHL6, MIR155HG, UHMK1, SERPINA9, LOC390714, MIR224, LOC105379528, H3P9, ABL2, ACTB, ACVRL1, ADA, BIRC5, ATP7A, ATR, BCL2L2, OPN1SW, BDNF, BPI, BRCA1, BTG1, C1QA, CASP9, CCNE1,
CD28, CD36, CD70, CDH1, CDKN1A, CRP, CSF2, DNMT1, DNMT3A, E2F1, EIF4B, EIF4E, EIF4EBP1, ERCC5, ESR2, ETFA, ETS1, FASN, FCGR3B, FKBP4, FLT1, GABPA, GAPDH, GNA12, GOT2,
GPX4, GRN, GTF2H4, GZMB, H2AX, HK2, HLA-DQB1, HMGB1, NR4A1, HSPA4, ID3, IFI27, IL2RA, IL4R, CXCL8, IL10RA, TNFRSF9, IL17A, IRF1, ISG20, ITGAX, ITPR2, KDR, LAG3, LAMC2,
LBR, LGALS3, LPP, LYN, MAD2L1, MAL, MDM4, MSH3, MTAP, MXI1, NFATC1, NFE2L2, NME1, NOTCH1, ROR1, OAS3, PCNA, PLCG2, POLD1, POU2AF1, PRKCB, PSMD9, PTPN2, PTPRO, RFC1,
RPE65, SCT, PMEL, SLC7A4, SLC19A1, SLPI, SMARCA4, SMO, SPI1, STAT1, MAP3K7, ZEB1, TP73, NR2C2, TRAF3, TRAF6, TYMS, UCHL1, UVRAG, EZR, VIM, WRN, XPO1, XRCC1, ZAP70,
MBTPS1, CFLAR, SOCS3, HIP1R, MTA1, SLC16A4, SLC16A3, EBI3, EFS, PRMT5, ZNRD2, DCTN6, CKAP4, PSIP1, KDM6B, ACSBG1, BRD4, IBTK, SND1, HPGDS, IL22, IGK, TMED7, IRAK4, CRBN,
TLR9, EXOC2, DIABLO, MIB1, GAS5, RAPH1, VTCN1, PPP1R2C, ASCC2, HAVCR2, MTDH, TNFRSF13C, ANTXR2, DTX3L, BTLA, TICAM2, MALAT1, MIRLET7B, MIR142, MIR146A, MIR17, MIR195, MIR214, MIR223, MIR23A,
MIR31, MIR497, TMED7-TICAM2, BCL2L2-PABPN1, H3P23, H3P42, NAT2, ABO, ADAM10, AHR, ALDH1A1, ERGIC1, AMPD1, ANXA5, APAF1, XIAP, APP, APRT, RHOA, ARNT, STS, ATF3, BAX, BCL2L1, BCL7A,
NBEAP1, BGN, BIK, BLK, CXCR5, BMI1, BMP6, BRAF, BRCA2, BUB1B, BYSL, TSPO, SERPING1, CACNA1C, CALD1, CALR, CASP8, RUNX3, CCNH, CCNT1, CD247, CD5, CD14, CD27, CD47,
CD59, CD63, CD68, CD74, CD81, ADGRE5, CDC20, CDC25C, CDH11, CDH13, CDK3, CDK5, CDK6, CDS1, CEBPA, CGA, CGB3, CHEK1, FOXN3, CHGB, CHM, CLU, CCR1, CCR7, CCR8,
ABCC2, CNC2, CNP, COL3A1, CRK, CRY1, MAPK14, CSE1L, CSF1R, CSF3, CSNK2B, CTLA4, CX3CR1, CYBA, CYP1A1, CYP17A1, CYP24A1, DAP, DAXX, DCK, NQO1, DNMT3B, DOCK2, DPP4, ATN1,
DUSP4, DVL3, S1PR1, EFNA5, EFNB2, EGF, EGR3, EIF4A1, EIF4A2, ELAVL2, ELF3, ENO2, EPHA4, EPHX1, EPO, ERG, ERN1, ESR1, ETV5, ETV6, FABP7, FBP1, FLI1, FN1, FOS,
FOSB, KDSR, XRCC6, GATA2, GATA3, GEM, GCLC, GLI2, GPI, XCR1, MKNK2, GPX1, NR3C1, GSTA1, GUCA1B, HDAC2, HELLS, HGF, HIC1, HLA-DQA1, HLA-G, HLX, HMMR, HMOX1, HNMT,
HNRNPK, TLX1, HSPA8, MRPL58, IDH1, IDH2, IFNA1, IFNA13, IFNB1, IGF1, IGHA1, IGHM, JCHAIN, IGL, IKBKB, IL1A, IL1B, IL9, IL10RB, IL13, IDO1, CXCL10, INPP5D, IRAK1, IRF2,
ISL1, ITGAM, ITPR1, ITPR3, JAK3, JUN, JUNB, JUND, KIF2A, KIR3DL1, LAMP1, LCK, LEP, LEPR, LIF, LMNA, LMNB1, LPL, IRAG2, SH2D1A, MXD1, SMAD5, MAP4, MBP, MC1R,
BORCS8-MEF2B, MFAP1, CIITA, CD99, CXCL9, FOXO4, ABCC1, MSH2, MSN, MST1R, MT-CO2, MTR, MTRR, NBN, NUCLEOLIN, NEDD8, NFATC2, NFE2L1, NGF, NODAL, NOTCH3, NPM1, NRF1, NT5E, NTRK1,
P2RY1, SERPINB2, PCYT1A, PDK1, PECAM1, PHB1, PLAGL1, PLG, PLOD2, PMAIP1, POLA1, POU5F1, PPA1, PTPA, PPP2R5E, PRKAA2, PRKCA, MAPK11, MAP2K7, LGMN, PSMB5, PSMB9, PTH, PTGS2, PTMS,
PTPN13, PTPRD, PTPRJ, RAD1, RAD23B, RAD51, RARA, RBL1, OPN1LW, RDX, RELA, RELB, RGS1, RNASEL, BRD2, RPS6, RPS6KA1, RPS6KA2, RPS6KA3, RPS20, RREB1, S100A8, CCL3, CCL4, CCL13,
CCL18, CCL22, SELL, SELPLG, SET, SIAH1, SLC8A1, SNAP25, SOX2, SPARC, SPRR1A, SRM, STAT5A, STAT5B, STIM1, SYN2, SYT1, TAP2, TAT, TCF4, TCF7, TRA, TRB, TRG, TFF3,
TGFB1, TGFBR1, THOP1, NKX2-1, TLE1, TLR1, TMSB4X, TNFRSF1B, TOP1, TOP2A, TP53BP1, TP53BP2, TPM3, TPT1, UBA52, UBE2N, UBE2V1, UCN, UGCG, UMOD, VAV1, WARS1, YY1, ZNF134, ZBTB17,
PRDM2, BTG2, BAG6, AIMP2, ARHGEF5, NR4A3, MLLT10, HMGA2, CLLS2, USP11, USP9X, SMC1A, PICALM, CDC7, SPOP, NR0B2, CUL4B, OGT, CAMK1, MKNK1, RFXANK, NCOA1, EIF4G3, EED, RIPK1,
TNFSF13, TNFSF10, TNFRSF14, TNFRSF6B, FADD, TNFRSF10B, HDAC3, CDK5R1, PER3, PER2, ARHGEF7, SPHK1, TIMELESS, MBD2, BTRC, P4HA2, NOL3, MAP3K14, AIP, PIAS2, USP14, CD83, RPL23, SLIT2, KL,
GRAP2, NCR2, AIM2, MAP4K4, SH3BP5, NAPSA, BAG3, PRDX6, WTAP, SMAD5-AS1, NCOR1, NCOR2, USP34, HDAC4, BCLAF1, MTSS1, KEAP1, MELK, BCL2L10, BCL2L11, RAD50, TNIP1, WARS2, NPM3, RACK1,
YAP1, MAD2L2, CIB2, BATF, ANP32B, CXCL13, CCT4, AHSA1, RBCK1, CXCR6, MASP2, HSPH1, COPS5, METAP2, IL24, PIM2, IL1RAPL1, GLMN, CORO1A, RASSF1, WIF1, CD300A, VSIG4, PHB2, MLXIP,
KDM1A, SPART, PASK, RCOR1, MDN1, SIK2, NEDD4L, CRTC1, DICER1, SIRT3, PRAME, PATZ1, AMACR, SSBP2, RNF19A, CNRIP1, POLDIP2, TES, PHGDH, CKAP2, HAVCR1, MORC1, AGO2, SGSM3, EML4,
IGHV4-34, IGHV3-52, IGHV3-23, SETD2, PYCARD, MYLIP, LGALS13, BLNK, VPREB3, ADGRE2, F11R, ASCC1, RMDN1, LEF1, MZB1, C1RL, UCHL5, IL23A, MAP3K20, BCL11A, IL17D, PRKAG3, RIPK4, PARP14, LY6K,
TRPM4, PGPEP1, TUG1, RMDN3, FBXW7, LAPTM4B, MEG3, SYBU, NLRP2, CCAR1, PAG1, EAF2, LMO3, MYDGF, PCBP4, NDRG2, PCDH10, KLHL1, SLAMF7, CXCL16, SLC5A7, NSD1, GMCL1, GORASP1, P2RY12,
WNK1, FSD1, MORC4, RNF34, ELL3, MPIG6B, DEFB126, MAP1LC3B, DOCK8, FCRL4, DOHH, ARHGAP24, FSD1L, MIXL1, GLIS2, KDM2B, FCRLA, ORAI1, CHRDL1, NAPRT, CGB5, FOXP2, CGB8, PRRT2, CARD16,
RASGRP4, MSI2, IL31RA, SLCO6A1, PPARGC1B, CD109, PASD1, HT, IL34, APCDD1, LYPD4, LGALS16, COMMD1, RMDN2, NKX6-3, UBR1, CRTC2, KLHDC8B, MARCHF8, RASGEF1A, FOXK1, CNOT6L, IL27, NUTM1, NEAT1,
B3GAT1-DT, LYPD5, FIRRE, ILDR1, EIF4E3, TSPAN33, ZACN, GSTK1, SLC27A1, PEDS1, PEDS1-UBE2V1, MIRLET7G, MIR10A, MIR125A, MIR127, MIR144, MIR145, MIR150, MIR16-1, MIR197, MIR200C, MIR210, MIR22, MIR221, MIR222,
MIR25, MIR27A, MIR27B, MIR28, MIR29C, MIR30A, MIR33A, MIR99A, MIR135B, MIR148B, MIR328, MIR431, MIR323B, MIR451A, MIR511, MIR146B, MIR494, MIR504, POU5F1P3, POU5F1P4, LINC00273, D2HGDH, POTEF, HULC, CCR2,
HOTAIR, SYCE1L, MIR1234, LINC01672, SNHG16, MIR4638, PANDAR, TP53COR1, SNHG14, LUNAR1, LRP1-AS, MTCO2P12, MNS16A, H3P47, H3P40
